Gene list: Mouse Motor Cortex-cross-species cluster-Layer 5-6 Glutamatergic Neuron, Near-Projecting
Species: Mus musculus
Database: Enrichr library Azimuth 2023
Set type: marker genes of a cell type
Resource: https://azimuth.hubmapconsortium.org/

Genes (9):
Adcy2 Dcc GM26883 Grik1 Kcnip1 Kirrel3 Lrrc4c Tshz2 Vwc2l
